skin of distal genital tubercle of female
Mus musculus, Alliance of Genome Resources curated wild-type expression

Identifier: EMAPA:30490
Parent terms: is a female reproductive system epithelium; part of distal genital tubercle of female
Aspect: anatomical structure

Genes expressed here (12):
- Cxcl14 (C-X-C motif chemokine ligand 14): (TS21, RNA in situ)
- Dlx1 (distal-less homeobox 1): (TS21, RNA in situ)
- Dsc3 (desmocollin 3): (TS21, RNA in situ)
- Dsg2 (desmoglein 2): (TS21, RNA in situ)
- Hoxb13 (homeobox B13): (TS21, RNA in situ)
- Mup11 (major urinary protein 11): (TS21, RNA in situ)
- Sostdc1 (sclerostin domain containing 1): (TS21, RNA in situ)
- Tfap2b (transcription factor AP-2 beta): (TS21, RNA in situ)
- Trpm1 (transient receptor potential cation channel, subfamily M, member 1): (TS21, RNA in situ)
- Tspan12 (tetraspanin 12): (TS21, RNA in situ)
- Wif1 (Wnt inhibitory factor 1): (TS21, RNA in situ)
- Wnt7a (WNT family member 7A): (TS21, RNA in situ)
